# Malignant mesothelioma

Organism: Homo sapiens
Source: Enrichr library Rare Diseases AutoRIF ARCHS4 Predictions
Set type: genes associated with a disease
Resource: https://amp.pharm.mssm.edu/geneshot/

Genes (200):
FLVCR2, ANXA11, TNFRSF1B, SOCS3, KDM5C, CTSB, PPP1R18, ARHGEF2, ARAP1, ZC3H12A, NUCB1, HCK, ADORA2A, IL1B, ICAM1, GAK, RELB, MOGS, PI4K2B, AP5B1, PHRF1, TFE3, GATAD2A, GPR84, PACSIN2,
DOT1L, CHPF2, RAPGEF1, REXO1, ELL, RIPK1, TRIP10, MAFG, ZDHHC5, PI4K2A, LAMP1, CXCL3, LILRB4, TRAF1, FLNA, MGAT4B, SART1, UNC93B1, METRNL, EIF4G1, WDR81, TAP1, STK40, IL1RN, EHD4,
PPARD, MSC, OSCAR, CHST11, NINJ1, CCRL2, PLEKHO2, TLR2, ATP13A3, IFNGR2, PIK3R5, CCR5, EHBP1L1, ARHGAP31, HELZ2, CD40, SNX9, MYO9B, IL10RA, MOB3C, MMP14, PLAUR, GNAI2, SUPT6H, INF2,
FLII, ISY1-RAB43, RAB5C, LRP10, TNFRSF14, MGAT1, SLC2A6, ELF4, RAB35, VASP, SZRD1, PNPLA6, MAPKAPK2, TRAPPC10, EHD1, TMBIM1, PSAP, MMP19, PLCB3, AMPD3, PFKFB3, KHNYN, IRAK2, CAPNS1, CTSZ,
PRKCD, MAP2K3, WDR1, PLEKHM2, TOM1, ARHGEF11, SRC, MAN2B1, UPF1, DRAM1, ZNFX1, SQOR, APH1A, SPHK1, LRRC59, DNM2, CH507-9B2.1, CTSD, GANAB, CD68, STAT6, GRAMD1A, DHX58, TBC1D2B, TMEM127,
PML, MVP, DUSP5, NFKB2, TNFRSF1A, CEBPB, NIBAN2, MYO1E, SRXN1, LILRB2, PPP6R1, IER3, MYH9, B4GALT5, XAB2, SLC16A3, SDF4, FCGRT, SBNO2, TRIM25, AP5Z1, ANAPC2, CLCN7, SLC4A2, USP12,
SIGLEC1, SURF4, ABCD1, CMTR1, TICAM1, SEPTIN9, PIM3, VAC14, FBRS, TNFAIP2, SIRPA, OGFR, TLN1, NFKB1, SLC15A3, GRINA, SH3BP1, CHMP4B, RNF19B, FAM120A, PILRA, CCDC71, RAB7B, GAA, EMILIN2,
IGF2R, KLF16, GRN, CAPZB, LASP1, PTPN1, NFKBIE, SEC61A1, SMG5, N4BP1, UBE2Z, NOP9, TNIP1, FOSL2, MSN, SLAMF7, TPM4, PPIF, ABCC1, BCL3, SPSB1, U2AF2, TYMP, TCIRG1, FURIN
